# cellular response to interleukin-17 (GO:0097398)

Organism: Mus musculus
Source: miEAA, GO Annotations indirect mature

microRNAs (26):
- mmu-let-7b-5p
- mmu-let-7i-5p
- mmu-miR-106a-5p
- mmu-miR-106b-5p
- mmu-miR-122-5p
- mmu-miR-124-3p
- mmu-miR-125a-5p
- mmu-miR-125b-5p
- mmu-miR-142a-3p
- mmu-miR-146a-5p
- mmu-miR-146b-5p
- mmu-miR-17-5p
- mmu-miR-181a-5p
- mmu-miR-181b-5p
- mmu-miR-190a-5p
- mmu-miR-20a-5p
- mmu-miR-223-3p
- mmu-miR-24-3p
- mmu-miR-28a-5p
- mmu-miR-362-5p
- mmu-miR-376b-3p
- mmu-miR-410-5p
- mmu-miR-483-5p
- mmu-miR-505-3p
- mmu-miR-93-5p
- mmu-miR-98-5p
